Organism: Caenorhabditis elegans
Source: WormEnrichr library GO Biological Process AutoRIF
Set type: genes linked to the term through PubMed papers that mention both

Genes (49):
agef-1 arf-1 cdk-8 cdt-1 cdt-2 ceh-10 ceh-14 ceh-17 cic-1 cul-4 daf-16 daf-2 ddb-1 dig-1 dpy-22 egl-1 egl-17 erm-1 gab-1 gap-1 hgrs-1 hpa-1 hpa-2 igdb-2 itr-1
let-19 let-23 let-60 lig-4 lin-1 lin-10 lin-12 lin-2 lin-3 lin-39 lin-7 mpk-1 nath-10 pro-2 sem-5 sli-1 smp-1 soc-1 sos-1 sur-2 swsn-4 tln-1 unc-101 vab-23

Set: ERBB signaling pathway (GO:0038127)
